Organism: Homo sapiens
Source: Enrichr library huMAP
Set type: proteins that physically interact with the named protein or belong to its complex
Resource: http://proteincomplexes.org/

Genes (10):
AFG3L2 ATP2A2 ATP5F1A ATP5F1B ATP5PO CANX MT-CO2 SLC25A5 VDAC1 VDAC2

Set: PHB
